multiple synostoses syndrome 4
Homo sapiens, Alliance of Genome Resources disease annotations

A multiple synostoses syndrome that is characterized by fusion of carpal and tarsal bones, as well as conductive hearing loss and that has material basis in heterozygous mutation in the GDF6 gene on chromosome 8q22.

Identifier: DOID:0081320
Synonyms: SYNS4
Parent terms: is a multiple synostoses syndrome
Evidence codes: IAGP association of genotype and phenotype

Associated genes (1):
- GDF6 (growth differentiation factor 6): implicated, IAGP
